Factor: ZEB2 (zinc finger E-box binding homeobox 2) (part 3 of 3)
Species: Homo sapiens
Database: GTRD 20.06
Method: at least one ChIP-seq meta-cluster of the factor in the promoter, -1000 to +100 bp from the transcription start site

Bound genes, continued:
PIN1, DKKL1, UBE2Q2P12, C9orf72, CCDC77, SYNPO, ABCA3, ENSG00000272657, IFT70A, LYPD5, PPP2R3B, CCRL2, RABIF, AC005332.4, MYCBP2, SEMA7A, QTRT2, DNAJB1, LOC124904890, SLC35D4, AQP8, SNHG11, TP53BP1, AP001046.1, TMEM128,
ZNF614, CYP4F3, COQ5, PCIF1, Z93930.2, SCNN1G, LARP4, FAM174B, SGTB, RNF14, SNAPC5, ENSG00000259066, FOXB1, TM7SF2, LOC101928782, NMT1, RAB11FIP1, FNDC1-AS1, ENSG00000245059, CSTF1, ENSG00000259943, TMA16, THOC1, ENSG00000239985, MCC,
AL732292.2, LINC02772, TJP1, TIMM21, TSEN54, NDUFC2, CIDEB, RDH13, PLA2G6, RALGAPA2, CSRNP2, ARHGEF7, NARF-AS2, SCAT2, EIF2B5, EXD3, ORC1, TMPO-AS1, LEPROT, PPP2CA, PRH1, TRMT5, MYNN, DPYSL3, NVL,
XXYLT1, MIPEPP3, PFDN6, KIAA0319, PLAG1, KCTD18, AC093424.1, AC004233.3, LOC105370024, TMC6, NTAN1, SLC26A2, ENSG00000274396, TSKU, CAND1, CABIN1, ITFG2, ALKBH7, LSM8, ARHGEF37, ENSG00000154874, MLEC, MIR4690, SPINDOC, CEACAM21,
DNAI1, SEC62, AC003102.1, NFKBIA, LMF1, ZNF227, SSU72, N4BP2L1, PTGIR, ENSG00000274020, CSAG4, ATP5MJ, ENSG00000260519, AC009509.2, RGMB, F8, AL359636.1, ZNF875, UBXN2B, THRAP3, IFRD1, ENSG00000268400, SNUPN, SYNJ1, ZNF77,
HPS3, RBM28, AL034548.1, AL358790.1, LOC124900311, RNU6-993P, GUK1, MIR130AHG, POMT1, USH1G, HAUS2, YBX1, DBN1, MIR6815, HTR3A, CCDC186, CCP110, DENR, FAM222A, ENSG00000232298, NDUFC2-KCTD14, AHCY, ZEB1, SLC22A11, ZFP91,
FBXL14, EDEM1, KAT14, CHCHD4, COA6-AS1, NEAT1, ZNF92, SMARCD2, NUTF2, ERF, CHST12, GAS1, ZNF395, ABCC8, AC009163.7, PPP1R10P1, PLPP7, ARL1, DDX3X, REXO4, RPS6KA3, NAGLU, ANO7, DLG4, ENSG00000228242,
ENSG00000115239, ENSG00000236514, BCS1L, MIR4512, ECH1, PABPC1, ENSG00000188002, PPP1R3E, CFL1, PARP3, ZNF785, CD53, RNF215, ANKRD52, EIF2S2, PPP1R15A, PCAT19, TBC1D24, FBXO22, ENSG00000283147, MAPK8, DDX11, XAB2, ANAPC15, GPR108,
NAA38, CFAP74, RIMBP3B, AL356859.1, YTHDF3, EHD4, EFHD1, YAP1, CDS1, DONSON, AL031665.2, CDC14B, AMMECR1L, EGLN1, TDRD7, UBR4, ENSG00000238123, NDRG2, KMT2A, ENSG00000230216, LINC01567, HMOX2, AL732314.6, RREB1, LYPLAL1,
SPINT2, MAP4K2, PREB, SMG1P1, FDXR, ITPR1-DT, ADA, PIP5KL1, CARF, STPG1, ZNF81, PAFAH2, CD2AP, GRM6, ENSG00000267047, DDX46, PRCP, S100Z, P2RX6, ITGAE, GIPC1, GATC, TBCD, ABHD3, AL009181.1,
ZXDC, HMGN4, ZNF84-DT, VLDLR, ZNF48, ATP6V1E2, BFSP1, AFAP1-AS1, TMPRSS11F, HMGN2, CFAP95-DT, SMARCD1, AKT1, MIR194-2HG, TGFA, ENSG00000270982, TCEANC, CDK8, USP20, TVP23B, ENSG00000275198, ENSG00000227790, ZNF436-AS1, THAP1, PJVK,
BASP1, ZNF670-ZNF695, ZNF420, NKX2-2, TNS2-AS1, KAT6B, MRPS17, LPAR3, BFSP2-AS1, VAX2, LEMD3, MTIF2, PGBD5, POR, MTHFD1, ELL, ZNF461, RASL11A, KLF2P2, ABI1, SLC38A7, BUB3, UBE4B, MRPL24, ZNF774,
ZSCAN29, DNAJC8, TUB, ASAH1, SRSF11, FANCI, INPP5B, NRSN2-AS1, P3H3, AC096536.2, CSTPP1, ZNF180, IRX3, LTB4R, ENSG00000063587, HPF1, NOP56, RCN3, SCAF11, BCL2L2-PABPN1, PLSCR2, TRBV30, VKORC1, SEC22C, SYK,
KLHL24, SH3RF3, PRR5, IL6R, RIMS2, AC009309.1, ZNF570, ZBTB10, NBR2, LGMN, LTBP3, SOX18, MCOLN1, AC087521.3, PLAAT1, IL13RA1, BLOC1S1, STOX2, ADCK2, ANXA3, SLC43A2, WDR31, SNORD60, KBTBD4, ZNF12,
ENSG00000255835, COG5, SLCO4A1, HMGXB3, AGBL3, CFAP96, IGLV9-49, AC023509.3, TMOD2, ZNF638, HDAC5, RN7SL672P, THEM4, C8orf34, ENG, KIF15, CAPN15, LRFN2, ENSG00000267001, TRAPPC14, PCNA, PLEKHH3, WDR5, CCNQ, ZNF212,
MUC20, CRYBG1, ARID2, LRIG1, CLK4, FRYL, DDX25, MRPL44, DTL, NARF, FAM76A, AC017048.2, RCAN2, PSMD1, CIAO3, ZNF551, NLRX1, ANKRD1, FAHD1, PLA2G4E-AS1, BLTP3B-DT, CLDN14-AS1, LSR, CLK3, PSMD7-DT,
ASH2L, AC103952.1, LOC105369908, CPAP, ENSG00000262099, ETFB, ENSG00000231584, AC009812.1, RBMS1, SEC61A2, CTR9, ZBTB20, DYNLRB2, MGRN1, MITF, SEMA6A, GNA12, ENSG00000283201, MARCHF6-DT, CCAR2, RPL23AP5, POLDIP3, GNG3, CDC42, AAAS,
AGO3, DBNDD1, ZNF582-DT, IL10, PDE2A-AS1, GDF5, DNAAF5, KRABD3, CEP104, ENSG00000273712, H4C8, HMGN1, CCDC33, CCT3, ZNF513, UTP11, MED23, FBXO46, PKD1L2, TMEM230, PEX1, HSD17B4, ENSG00000267552, UQCC6, ENSG00000253618,
RPL23AP21, RNFT2, CTSC, PPFIBP1, ENSG00000272195, PRR19, IZUMO1, EIF1B, SLC35F2, ENSG00000186301, MIS18BP1, ANKRD40, DGAT2-DT, GCNT3, ANKRD13A, ZNF354B, COX7C, LACTB, DDX41, NOL8, LOC93429, PMPCB, ENSG00000225880, ITGA7, PTPRA,
SNX27, RWDD3-DT, TKFC, UGT8, SF3A3, SLC20A2, ENSG00000254762, RNU4ATAC18P, CCDC30, CHCHD6, MAPK9-DT, SELENOH, TSSK6, ST3GAL2, TERF2, AC064807.3, ENSG00000282836, GPX3, TLE5, AL158835.2, LINC02593, RPL7P25, HMG20A, THRB, ENSG00000234685,
LAPTM4B, ARRB2, SYNJ2BP-COX16, TMEM147-AS1, MIR3913-1, EYA1, PLEKHO2, SACK1E, MACC1, KPNA1, HK1, ANKLE2, ADAM15, SNORA14B, GTF2A1-AS1, SMAD2, CACNA1D, PAFAH1B1, ENSG00000258897, CD22, QTMAN, DEPDC4, LINC02739, MYL5, SARNP,
NOP9, CEP57L1, CENPH, NFIA-AS1, ATP6V1G2-DDX39B, TRPS1, ENSG00000176700, MC1R, PDZD2, APEH, LEPROTL1, ENSG00000269026, RPS3A, PES1, LONP2, UBC, MECR, AP001363.2, HIVEP3, MYPOP, ARV1, ISG20L2, RPL29, LOC124904795, LINC01679,
TBC1D13, ZNF585B, SLC25A10, ST20, TFCP2, CYLD, CSK, ENSG00000231991, LIMD2, ENSG00000250622, MARK3, DHCR7, MAD2L1BP, CD63, PTGES2, PPP4R3B-DT, NR1D2, PSPH, MIR4479, GIT2, MGAT5, DIXDC1, C4orf33, PITPNM2, LOC124904522,
MCM10, ENSG00000224897, POLR2J4, SLC25A39, ISG15, ZNF217, SAP30, ENSG00000233825, HSPG2, STIMATE, GGACT, COPE, TFAP2A, PHIP, OSTF1, CYB5R5, EZH2, CCR5AS, SLCO4C1, ENSG00000262879, FEN1, ENSG00000267148, SPATA12, NFIB, ZFP14,
NDUFV1-DT, ENSG00000164053, MIR6860, LITAF, NUP107, ISOC1, DYRK1A, CDC45, ACOX2, BMF, NRAV, LYRM1, IGHD3-9, MZT2A, WDR55, ATP1A1-AS1, C3orf38, ENSG00000263293, CFAP298, INO80B-WBP1, VIRMA, DIO1, BPIFC, SH3PXD2A, NIPSNAP1,
ZNF324, MXD3, SAMD13, ZNF133, DHRS1, UNKL, SHOX2, SEC24B-AS1, EFCAB13, EIF3F, ENSG00000256464, PANK3, ENSG00000238290, DXO, SNORD48, AC058791.1, PTHLH, CCSER2, UCP2, UBP1, DENND4A, NR1H2, ZNF490, ZNF577, ORC2,
WDR87, TMEM60, PLEKHG4, AC074044.1, NME1-NME2, AL109976.1, TUSC1, RTTN, NAA20, MAP4K1, TGFBI, ENSG00000273046, COX6CP7, PSMD10, ZNF274, NMRAL1, PIEZO1, GMPR2, ENSG00000267475, ARHGAP26, ENSG00000248552, AC134772.1, DUSP5, SLC35A2, DCLRE1C,
LIMK2, KRT15, TXNRD2, SEC23IP, ARF5, AC090607.5, ZFP37, SRSF2, SEC24B, SLC23A1, CCT4, TSC22D4, NEBL, NUAK1, SAP30-DT, ARIH1, GLOD4, AC078850.2, KRTAP12-1, CDH13-AS2, ZNF449, EDF1, CNIH4, SKIC8, RAB40C,
ASPHD1, SPTLC1, CHKB, C10orf88, TGILR, ENSG00000217801, KDM5C, VPS33A, EPB41L4B, DCP1A, PTK7, MON1A, VEGFA, CENPN, AC004233.2, ZFP64, ZBTB40, FZD9, ARHGAP19-SLIT1, ENSG00000230385, PTBP3, CEP43, LOC101929566, ZNF436, FEM1A,
AC100835.1, CERS1, SURF2, PARPBP, ARL11, ENSG00000253445, CYP39A1, UBA5, ANXA11, CPSF1, TOR1AIP1, TIMM9, BZW2, AC005759.1, RPS27A, VPS9D1, TTC7A, LOC107986277, CAMK2N1, HUS1, TMED9, NDRG4, CRYM, IMMP1L, SRGAP3,
SYNPO2L-AS1, AURKA, PARK7, ENSG00000279901, LMNB1-DT, GNG12-AS1, GUCD1, TLK1, TOR1A, CCDC47, PCM1, PRPSAP1, PUS3, ATL2, EML3, AMOTL1, EIF4ENIF1, LINC01144, ZNF713, NUMBL, TMEM191B, ZNF25-DT, DEAF1, PCGF5, ENSG00000259712,
VPS35L, ISYNA1, ZNF114, ZNF444, RPL30, SPINK2, ENSG00000267110, GNAI2, ENSG00000245322, MSX1, ZNF226, DCTN2, STAG1-DT, ARFGEF2, IPO4, RPP38, SETD1A, RESF1, POLR1B, IGSF9, ENSG00000197099, SZRD1, WTAP, SLC60A1, DDOST,
MYO15A, LINC01767, ZNF280C, ALAD, BLTP2, SIK2, CTTN, UGP2, CTIF, ENSG00000229582, KIAA1586, PSMD5, PTGFRN, AL020996.1, RPL38, ENSG00000263212, ENSG00000249740, LNX2, SNHG20, UBE4A, STEAP2, ENSG00000223398, CROCC, FOXA3, SLC35E1,
USP22, ENSG00000251026, CLDN7, TNFAIP1, ZNF230, UBE2Q1, MRPL32, RPL27, ANAPC5, ABCA17P, COMMD4, EEA1, PCF11, FASTKD4, CDKL3, TMEM217, AC025262.1, RPLP2P4, POLR2J, ENSG00000251298, BCL2L11, ITSN1, MUC5B, PSRC1, ENSG00000277527,
ENSG00000279368, TTC36-AS1, ENSG00000228175, AC092944.1, KDM5A, NECAP2, BUB1, CYB5D1, CDK13, ADO, ALG10, DIAPH1, TRABD, STAG3L5P, ZDHHC16, HSPBP1, PDCD6, ENSG00000271361, ENSG00000280852, FAM220A, VWA8, MAPK4, CEP162, YIPF2, RYR1,
KIFC3, Z98752.4, MBP, AP003068.1, HDAC11-AS1, MYO19, DNPH1, PRDM1, AL162713.1, ENSG00000255439, CMTR1, KDF1, ENSG00000223804, AZIN1, AUTS2, MIDN, RNF19A, MRTO4, ISY1, SUGCT, GTPBP4, SCGB1A1, DPP9, NDUFS2, SENP8,
RNF121, NCAM1, GAN, ASAP2, WIPI2, ERRFI1, EPG5, MED24, LRRC46, KIAA1958, TMEM87B, CELF6, POLR2G, PLSCR1, SOX6, SUPT4H1, RNU1-6P, DLGAP4-AS1, WDR83, BPTF, STK40, RPL21, C8orf82, ARL3, NDUFA13,
GJC1, CTBS, U2SURP, MRPS31, MNAT1, ATG5, COX16, IKZF4, TTLL11, LOC105371762, IQGAP3, AHRR, SLC25A26, PRKAB1-AS1, ENSG00000148362, RAB29, INSL6, ENSG00000259319, BAG5, WHR1, LYSMD2, STEEP1, COQ3, ENSG00000277694, ARF1,
TUBGCP3, NIBAN1, KRABD2, MAZ, ST7-OT4, TMEM43, C6orf89, USP36, GPANK1, PSENEN, ZFAND1, FAM131C, SUGP1, VDR, BTAF1, STRN4, POLR3A, PSMB7, ENSG00000253552, ZC3H6, VAMP7, NKX3-2, CDCA2, ZNRF1, NSL1,
TCF4, AREG, GNL1, PPP6R3, ZNF2, AGPAT3, PRKRIP1, AC026401.1, LCMT1, WNT9B, ECE2, HBP1, XRCC4, SPN, CEP128, KCTD15, EMX2, RNU6ATAC, MRS2, ATXN7L2, SLC25A12, GINS1, SPRY3, TIPE1, SLC11A2,
CCDC50, CLASP2, THBS3, C1QL4, RHOBTB2, ENSG00000273257, AC024575.1, POU3F2, APRT, SYNC, APOBEC3B, APOO, LMAN2, POLE4, RALGAPB, PDZD7, SEPTIN10, OAT, SLC39A9, FUT3, SASS6, YPEL5, GTPBP2, RAB11A, NSUN4,
CAND2, ANO10, ZMYM3, WASHC2C, TAF4, PPP2R2A, AC084871.1, CCDC40, EFHC1, TESK1, AMD1, ENSG00000278963, LNPEP, TMEM115, SPG21, MYH9-DT, FOXRED2, FLJ46284, PRXL2C, VPS25, GPNMB, GTPBP3, ABHD11, EFEMP2, TSEN15,
CDKN1C, PCSK6, ZBTB4, PLEKHO1, ENSG00000271119, LINC03146, ENSG00000275406, MIR6068, COL6A1, TSLIG1, MIR3124, CHRNA5, HSPA1L, RLN3, AC073333.1, PRPF18, EIF5B, AP1G2, CASC9, ENSG00000272086, CCDC3, MIR3163, IRF7, BCL7A, NOP16,
TRIM35, RASSF2, LINC02210-CRHR1, BLOC1S6, PNPLA6, ENSG00000279489, MLXIP, MRTFB, MIR320A, AC092336.1, ENSG00000273025, USP2-AS1, ENAH, GNA15-DT, DOLPP1, LYPLAL1-DT, EPN3, ENSG00000271040, METTL17, VCL, CCNH, DPH2, ATMIN, FOXO3, PPA1,
TMEM161B-DT, TAB2, ELSPBP1, SP100, MIR449C, TDRD3, CCN1, TBC1D8, ZNF862, JDP2, HMCES, SCYL2, ENSG00000234350, JPT2, CD33, INTS14, EMSY-DT, CASKIN2, ZNF410, TMEM165, ADAMTS19, MRPS18C, WDFY2, TRIM6, VRK3,
MAHAC, RHCE, NMRK1, MGME1, PSIP1, WDR37, TTBK1, REXO1, AC245014.1, UFD1, ATP8B3, SIAH1, IKBKB-DT, TRIM33, TP53I11, ENSG00000141858, ENSG00000252211, ENSG00000253390, RGP1, SBDSP1, ISLR2, ZNF354A, BLTP3A, MRPS34, KIF1C,
RNF138, SMARCAL1, ZMYND19, RC3H1, GARRE1, TRIM69, ABHD14B, BIRC2, WEE2-AS1, PRNP, SYMPK, PRR29, APH1B, PTCD3, AC079336.1, XBP1, DDX42, EPHB1, ZNF554, ANKRD54, SNHG17, TRIP12, PSMD8, CCL24, TMEM9,
SLC35A5, PCBP1-AS1, AGK, WDHD1, COA6, C8G, TTF2, GHRL, RASGRP1, AC002470.1, HSPD1, TEX10, SLC39A3, MEAF6, ACTR1B, AP003064.1, UQCRQ, EMG1, SLC38A8, AC026191.1, ARHGEF1, CPEB4, CHRAC1, CHEK2, GALC,
CYREN, FOXG1, EOGT, NDUFB10, IFI16, MOSPD2, PHPT1, LRMDA, ZNF574, COL4A4, HPS4, ERVE-5, ITPKC, NPRL2, LARP1B, TSACC, GDF11, GGA1, TSHZ2, LOC389602, HJV, KRT80, ENSG00000272772, DCTN5, MS4A8,
ENSG00000267278, HERPUD2-AS1, SLC31A2, RTEL1-TNFRSF6B, PEMT, SORBS3, TP53, TRAJ7, AC105935.1, DCAF1, ZNF850, RAB33B-AS1, TTLL7, CDC20, KLHL17, CFAP107, IMPA1, MIR22HG, PFN1, ZNF565, ATP6V0B, DDX1, AC022364.1, PLCG1, DNAH14,
CDC20B, CCNJL, RASGEF1B, RN7SL832P, NIP7, NPDC1, USHBP1, ASCC1, GCHFR, LINC00886, COQ7, COQ7-DT, ZBTB7B, UBE2Z, CCNI2, BLOC1S5-TXNDC5, ENSG00000230295, PRKAR1B, MED12L, ERGIC1, DENND3-AS1, RNF182, RAB1B, ENSG00000228903, C11orf52,
Z98884.1, RMP24, PRORP, CHTF18, ZW10, FOXP2, AGK-DT, LINC02893, DOHH, CCDC150, MIR7976, NOC2L, MTR, RNVU1-31, ENSG00000228015, MST1R, METTL5, NBPF25P, MAPK10, NKAP, SRRM2-AS1, MTX2, MROH1, ZNF140, ENSG00000258457,
SPECC1-DT, RBM45, ENSG00000251161, ENSG00000277142, JPT1, FBXW2, MIR3929, HTR5A, YBEY, PRDM6, PDE4C, GPHRA, BCKDK, ENSG00000254929, AC007780.1, LINC01003, ENSG00000144455, PIGW, ENSG00000253603, SORBS1, H2AC21, CCNC, DPY19L3-DT, PCK2, GRK6,
CFAP36, CASZ1, ENSG00000213160, RANBP10, TSC22D3, GPSM3, UBAP2, MFSD8, ENSG00000235494, CIAPIN1, CEP44, DSTN, ZSCAN22, CZIB, RPL12, ENSG00000253887, AGL, ZNF280D, SHPK, ENSG00000233396, PPM1B, GPBP1L1, HEATR3, SERTAD2, TMEM126A,
RCC1, LINC00869, SERBP1, ENSG00000261332, CP, ENSG00000255568, AKT1S1, ZNFX1, OSMR, PPIL4, SATB2, CKAP2, TM9SF2, ENSG00000233246, CDK5RAP1, MCAT, ZNF518A, CCDC22, MED27, BRD2, NUDT5, ENSG00000178636, THUMPD3, POLR3K, SLC8A2,
LINC02541, ADIPOR1, TRUB1, PHC1, ENSG00000223635, ENSG00000231409, DDX11-AS1, LRRC8C, PIPOX, MRPL48, HNRNPR, CPEB2-DT, FZD1, ENSG00000255958, ENSG00000256007, NAPB, NNMT, FAM8A1, ENKD1, ENSG00000124593, IL17RC, Z95114.4, PSMG4, PPP1R9A, AC090844.2,
SLC25A51, ENSG00000249494, ENSG00000235280, INPPL1, ANKRD36B, NME1, AFTPH, RANBP9, EDRF1-DT, ZNF292, C2CD2L, ZNF326, AP1G1, MYL3, RAPGEF3, WIPF1, ELOC, NFIA, TMEM51-AS1, WBP1, DNAJC18, FOXD3-AS1, ZBTB35, TBC1D9, AL161937.1,
PHF2, ZNF229, NUBP2, ALKBH3-AS1, TMEM109, NET1, PDLIM1, SIX1, SH2D3A, MAP9, DNAJC16, ERCC5, DNAJC1, LOC124903629, NPC2, PHYHIP, SOS1, ENSG00000247199, SCAPER, ENTPD1-AS1, CFDP1, RPS6, EARS2, CCDC146, AHCYL1,
RPUSD1, PHLPP2, ENSG00000237643, CDC123, ADGRE3, MRPL20, C11orf71, ENSG00000279422, SELENOK, NAP1L5, FCRLB, NSMCE1-DT, GSTA4, ENSG00000258728, IGF2R, CENPP, EXO1, RAB11B, CLINT1, AC135178.4, ENSG00000248925, ARL4A, SDHB, KBTBD7, DHH-AS1,
PCED1B, DNAH11, FARP1, AC051619.8, EPC1-AS1, PDXDC1, ZNF33B, PPP2CB, RN7SL443P, CLPTM1, P3H2-AS1, AC083880.1, RBM7, DOCK7, GFUS, RHOC, MXI1, LRRC8D, PLAC8, STRIP1, SYT14, PYGO2, SEPTIN9, USP54, SPTAN1,
IFTAP, ENSG00000206828, MAD1L1, POLK, SPATS2L, BDH1, TMEM167A, CCDC71L, PPFIA4, BIRC6, ATG4A, ARMC1, SEC23B, EIF4E2, LRR1, AC009086.2, FRAT1, LOC105371773, XPOT, UBALD1, RALGPS1, TATDN1, LSM2, CASTOR3P, PPT1,
TTC28, ELAVL2, RRAS2, AC098850.2, ARAP1, EDC3, ZNF580, KDM1A, UBA1, C2orf92, SNRPF, MAPK9, YKT6, GSTCD, MRPS31P5, TGOLN2, OCA2, CAPN1, EIF2A, ZNF341, ENSG00000116957, NR1H3, PDE6D, COQ9, PSMF1,
CDC23, ENSG00000254732, WASHC5, SPECC1, SLC12A8, COQ8B, ENSG00000229999, POLA1, OTUB1, AC090630.1, ARRDC3, KLHDC8B, FAM20B, FPR3, RNF168, ENSG00000279539, TMEM182, PPP1R12B, ENSG00000205534, PLEKHF1, PDIK1L, GET1, PASK, LINC00501, SNX5,
ZNF408, LINC02274, TMEM263-DT, TLCD4-RWDD3, DDX49, ABHD13, RPL26L1-AS1, KANSL1L, PAIP1, ID1, FHL1, RTF2, OPTN, ADAM10, ENTPD4, RNU6-1039P, PRKCI, ZDHHC18, ZMPSTE24, ACBD4, CALHM5, AGAP3, PLA2G15, MRPS33, NCCRP1,
CNNM2, TMEM229A, PRKRA, IFRD2, LMO7-AS1, MAN1A2, HAT1, LINC01399, C6orf52, DDX54, PEX16, SUCLG1, ENSG00000260669, ATP6AP1, DFFA, EPM2A-DT, STX4, PSMD7, SPRY2, GBA1LP, SRP72P2, AJUBA, LLPH, PKIG, TSNAXIP1,
STX10, TRAPPC4, BLOC1S5, NKTR, MIR759, PDAP1, TM9SF4, ENSG00000227141, VCPIP1, HARBI1, ENSG00000168852, ZNF799, SPRED1, ENSG00000203441, TAB3, ZNF233, SPINT1, RPF2, GNAL, TMEM102, RBP5, ENSG00000259084, RASSF6, ASAP3, ALDOA,
BORCS7, ALG10B, RANBP1, LRRC40, NEIL1, RNF187, SLC12A2, SAP18P3, HSBP1, RPS19, ECI1, ENSG00000158169, CDC42EP5, MED25, HNRNPD, ATAD3A, WDR46, ENSG00000255144, CFAP251, SNORA24, PIGP, LY6G5C, GIRGL, PHF8, PATL1,
RPS21-DT, TBC1D22A, KLK2, SGF29, NFKBIL1, NECTIN2, CRTC2, SNRPD1, NICOL1, AL138899.1, CACUL1, SH3BGRL2, MAP3K7, SNX17, ERP44, TEPSIN, DCUN1D3, AC009570.1, TTC4, HEXIM2, RAB6A, ENSG00000267335, RNU1-5P, TRPV2, LINC02846,
ENSG00000279988, SRP68, PLEKHG1, ESRRA, SERTAD3, ENSG00000283189, SMC4, PRKAG2, HSP90AA1, ILRUN, TXNDC9, PRSS22, RCL1, PFKP, ENSG00000267265, RABL6, SS18L2, LINC01592, CTNNB1, DZIP1L, FBXO38, FHDC1, PTPRK, ULBP3, HIP1R,
CASC11, DSC2, GON4L, ENSG00000197943, CTNNA1, HIF1A, SQSTM1, DLST, CCDC191, TMX3, ZNF57, EP400P1, LSM11, DOCK8, ENSG00000249406, WASF1, SLC6A8, RRP15, ENSG00000260778, DTD1, MAST4, ALG1, ENSG00000271109, AC114271.1, NPAS3,
CDK2AP1, WDR6, PUM1, ENSG00000215790, CAPN1-AS1, SLC37A2, BCL7B, EEFSEC, ENSG00000274864, ENSG00000232879, FBXL12, ABLIM1, AL353708.3, SMARCC1, B3GALT1-AS1, CLU, GRIK1-AS3, HIPK1-AS1, LINC01929, NPTX1, LINC01431, CREB3L1, PRPF31, ZNF7, AC027682.3,
CPQ, DESI1, AC068234.3, DNAJC21, KCTD3, TANGO2, C2orf42, RAB8B, DKFZP434A062, TRMU, ATG4D, LRSAM1, ZBTB7A, ADORA3, NIN, HEPH, TES, ZNF222, SUGT1P1, PEF1, AC015912.1, ATP8A1, HOTAIRM1, LARP6, EP300,
ENSG00000279840, ENSG00000233858, PALS1, SBDS, NME5, AL162497.1, FNTA, ENSG00000254699, MAN2C1, DCPH1, SDE2, SELENOW, AC012456.2, RRS1-DT, UBFD1, RNA5SP21, CYFIP2, NR2C1, SSH1, CDC42BPA, ATPAF2, AC020659.2, ENSG00000144785, LOXL1-AS1, HIVEP1,
PRR3, STX2, ALS2, CCNG2, BTRC, CORO1B, SSC5D, SPHK2, ASNS, CEP70, SLC25A5, SLC39A13, RAB9A, MGAT4B, COPS7A, RNF123, ACAP3, AC005696.1, EIF4G3, SIRT2, RCOR3, S100A5, CCNI, AC078880.1, SLC16A11,
SHANK2, KRTCAP2, SIRT4, MPDU1, LEF1, ACBD5, MSANTD2, ENSG00000255054, SMIM29-AS1, ZSCAN31, ENSG00000256164, RCN1, PLEC, MEGF11, SHFL, YJU2B, AC100830.2, TNIP2, RPL18, ZNHIT1, ENSG00000260170, NKAPP1, IQUB, SCARNA16, KANSL1-AS1,
PDGFC, RPTOR, PIP5K1B, RBBP9, ENSG00000272273, STXBP5-AS1, ENSG00000272192, UBR2, SSBP2, MRPL13, ENSG00000264057, CFAP20, COQ4, NXNL2, ENSG00000224412, FGGY, EIF6, IFT57, RMP64, CACNA1B-AS2, SREK1, NSMCE1, ADRM1, THAP10, ZNHIT2,
ENSG00000223546, HLA-DMA, RFC5, AC090826.2, MOGAT2, IL17RA, LEMD1, CNN2, RPL13, SCOC, CSNK1E, PCYT1A, MIR3181, ENSG00000111850, LOC124900275, ZNF296, LOH12CR2, ADAMTS10, RNA5SP463, NDUFA12, AVL9, FADS3, ZNF629, TRAPPC3, BAZ2A,
ESS2, SLC24A1, ZNF747-DT, ESF1, TAF5, ENSG00000272721, SLC35A1, EXOSC3, UTP4, NRN1L, LIMS1, JADE2, HEXIM1, NLRP2, UBR5, ARHGAP45, SYNJ2BP, OPN3, GTF2H1, NAPA, SYNGAP1, SLC4A1AP, ENSG00000267385, TBX6, GLTP,
NBPF11, SLC38A6, AL157813.1, DNAJC17, ENSG00000272502, MYO3A, ENSG00000258748, INO80B, NYAP1, DEDD, RDH10, VIRMA-DT, RPL35, ENSG00000231294, LRBA, IGHMBP2, ASAP1, GDI1, BABAM2, RDUR, ENSG00000225046, SAAL1, ACTR3C, TMEM129, ENSG00000274664,
ERCC6L2-AS1, SRRM2, ABCC5, TACC3, ZFP82, GPAM, SIDT2, RPUSD2, PEX26, ENSG00000004866, NUCKS1, EHMT2, EIF4A2, IFNGR1, CAPG, PIH1D2, AIRIM, RBKS, ENSG00000278013, AC015631.1, BTNL9, COLGALT1, MIR223HG, CRYGS, PSME4,
GINM1, MAML3, NOL10, SIM2, CLDND1, SCAI, CNOT9, PRR14L, ZNF561, MIR7974, H2BC6, TFDP2, RDH10-AS1, ENSG00000279372, DACT1, KPNA3, SRRM1, ERLIN2, LOC124900372, ING1, ST7-AS1, CPT2, SARAF, VPS26C, POM121L2,
SLC60A2-DT, MTM1, EEF1AKMT3, PLEKHF2, ZNF544, MPHOSPH9, USO1, EI24, RPS27, METTL23, RNU5F-1, ZNF446, IMPA2, ENSG00000235790, CCDC107, MAPK14, PPP6R1, JMJD4, ALMS1, TATDN3, STT3B, PCLAF, RAB30-DT, ME1, MPV17,
CENPI, HCFC1R1, EFHB, VPS50, DDX60L, RGS20, LRRC57, ZNF224, RPS20, THADA, TRAF2, AL162591.2, LINC01433, CLTCL1, FTL, MICOS13, CPXM1, FRA10AC1, AC016738.1, DTNA, STK25, ENSG00000283299, SLC35B4, ENSG00000259522, SNHG33,
ENSG00000255663, SCUBE1-AS1, ENSG00000276784, ZFAND6, CHST11, DRC12, DDHD2, ZNHIT3, UBE2H, HMBOX1, SDHAF2, ACHE, PDE2A, RNASEH1, CFAP298-TCP10L, ZNF276, GLUD1P2, KATNAL1, ZNF195, SNAPIN, ENSG00000230530, EPCIP-AS1, ESAM, EN2-DT, FOSL2,
MRPL49, DCAF8-DT, BIRC3, SLC7A6, AC244090.3, ADPRHL1, HNRNPA0, CXorf38, BCAS4, DGLUCY, EGLN2, SFSWAP, PROCA1, SMURF2, HNRNPAB, RO60, RPF1, RILP, NEU3, MMACHC, AP2M1, AC087500.2, ANKRD9, KIF18A, OAZ3,
TAF5L, MYL6B-AS1, PPP2R1A, ARHGEF7-AS2, KTN1, STRN3, ZNF417, CCDC126, UQCRFS1-DT, ZNF383, ZNF696, TGIF2, EBPL, NUF2, XRRA1, KCTD16, EML2, KGD4, EPHA2, BUD31, AC004584.3, NUBP1, CREB3L2-AS1, TAP2, ESYT1,
RETSAT, CPSF4, ENSG00000258957, LPGAT1, SOAT1, RGR, RPSAP31, ENSG00000254854, ENSG00000237499, SDCCAG8, METTL25B, LLGL2, TARS2, FBXO8, PDGFD, RPS12, SNCG, RFXANK, CS, SCAMP4, AC022916.4, PRKAB1, ETV4, CCZ1P1, ENSG00000219491,
C14orf93, PPP3CA-DT, HIPK1, ZFYVE19, PRKAR1A, ASB15-AS1, ENSG00000261717, CHP1, CHPF, NUDT3, STOML2, SSR1, KAZN, CNPY2, SIPA1L3, PDXDC2P, ENSG00000267518, C19orf53, BOLA1, CNTRL, CHMP4A, MIR933, ELOVL5, FBXL6, PPP4R3A,
BRSK1, ODC1, PUM2, PPP1R13L, PUS10, ENSG00000262001, KAT8, GOT1, OMA1, TSNAX, MRPL4, TMEM266, PSEN2, ENSG00000204055, NCOR2, AC127496.5, POLR1G, KAT5, EGLN3, BDH2, PLXND1, ELMO1, PAK1IP1, TNFRSF8, CIRSR,
FGD5-AS1, HOXC4, TUBA3FP, PML, ZNF169, SET, TRUB2, ILRUN-AS1, ZNF18, ADGRV1, BAHCC1, NTHL1, MIR615, LGALS1, LSM10, PACSIN2, AC013726.1, RPS5P5, GPAT3, SAMD4A, TMEM69, LINC00652, NRP2, LOC124904631, PHF12,
KLHL18, TMC5-AS1, ATL3, KIAA0040, AC107294.1, ANGEL1, FBF1, HNRNPL, SLC18B1, PTMS, SPPL3, IKBKB, RRN3, TBC1D8B, ZNF337, NFE2, TRIP4, MAP4K5, CRNKL1, NOL7, APOBEC3D, GDF9, ATG14, BRI3, ARF6,
PCYOX1L, ARID3A, GPR3, CYB561A3, EPRS1, LMNB2, ACSM4, PRECSIT, LRRC49, TTC13, TOP6BL, MFF-DT, COP1, BEND6, DYNC1I2, LOC390332, WEE1, LINC02614, NPRL3, LDAH, DGAT1, AL158847.1, ZNF582, GPR85, GTF3C5,
ZGRF1, FBXO24, PRDX1, ENSG00000269107, COPS4, UBXN10, MTIF3, SBF2, FLVCR1-DT, IDUA, SYPL1, CDK10, RPL5P11, TUBB2A, WDR26, RASSF4, THAP11, TINF2, ARL5B, VAMP2, RACGAP1, CUL2, AC051619.6, TSLIG3C, ZCCHC7,
PDS5A, SNAI3, GABARAP, PPCDC, WNK1, SHROOM3, KLHL20, FADS1, DHRS13, ZFP30, ARHGEF6, HOXA10, SNRPF-DT, NOL4L, CISD1, TRMT1L, EEF1A1P23, PSMB4, TBC1D22B, PFDN4, SHARPIN, ENSG00000275234, RBM15B, TPM1, NR3C2,
ELMOD3, ENSG00000214369, CNRIP1, LINC02709, XPC, ENSG00000255977, KRT7-AS, HISLA, TUSC3, DLL4, ENSG00000233937, CABLES2, ENSG00000228350, RUBCN, TECPR1, NDC1, ZNF615, ENSG00000264538, GNG12, ATF1, CLCN3P1, LINC02172, SEPTIN2, PHB1, DIS3L,
CGB7, CHKB-DT, ZBTB37, AK7, IFT81, DNAJC5, PRIMPOL
